# positive regulation of extracellular matrix constituent secretion (GO:0003331)

Organism: Homo sapiens
Source: miEAA, GO Annotations indirect mature

microRNAs (82):
hsa-miR-6882-5p, hsa-miR-106b-3p, hsa-miR-190a-3p, hsa-miR-140-3p, hsa-miR-6511a-3p, hsa-miR-4799-5p, hsa-miR-526b-3p, hsa-miR-342-5p, hsa-miR-608, hsa-miR-138-1-3p, hsa-miR-6819-5p, hsa-miR-106a-5p, hsa-miR-577, hsa-miR-20a-5p, hsa-miR-505-3p, hsa-miR-4664-5p, hsa-miR-6511b-3p, hsa-miR-106b-5p, hsa-miR-4463, hsa-miR-1285-5p, hsa-miR-30e-3p, hsa-miR-6812-5p, hsa-miR-212-3p, hsa-miR-107, hsa-miR-3153,
hsa-miR-6832-3p, hsa-miR-4267, hsa-miR-30d-3p, hsa-miR-4709-5p, hsa-miR-301b-3p, hsa-miR-132-3p, hsa-miR-450a-1-3p, hsa-miR-6747-5p, hsa-miR-576-5p, hsa-miR-92a-3p, hsa-miR-431-5p, hsa-miR-130a-3p, hsa-miR-500a-3p, hsa-miR-552-5p, hsa-miR-6756-5p, hsa-miR-6784-3p, hsa-miR-7977, hsa-miR-16-5p, hsa-miR-17-5p, hsa-miR-6733-5p, hsa-miR-4295, hsa-miR-548ah-5p, hsa-miR-1277-5p, hsa-miR-216a-5p, hsa-miR-302c-5p,
hsa-miR-29b-1-5p, hsa-miR-6732-3p, hsa-miR-26b-5p, hsa-miR-153-5p, hsa-miR-4651, hsa-miR-20b-5p, hsa-miR-676-5p, hsa-miR-454-3p, hsa-miR-5011-5p, hsa-miR-7155-5p, hsa-miR-3924, hsa-miR-6739-5p, hsa-miR-6737-5p, hsa-miR-335-5p, hsa-miR-301a-3p, hsa-miR-6862-3p, hsa-miR-93-5p, hsa-miR-130b-3p, hsa-miR-155-5p, hsa-miR-3666, hsa-miR-218-5p, hsa-miR-504-5p, hsa-miR-197-3p, hsa-miR-10a-5p, hsa-miR-519d-3p,
hsa-miR-30a-3p, hsa-miR-423-3p, hsa-miR-19b-3p, hsa-miR-6766-5p, hsa-miR-1229-3p, hsa-miR-4263, hsa-miR-3609
